Organism: Mus musculus
Source: CellMarker 2.0
Tissue: Adipose tissue
Condition: normal

Marker genes (1):
- Slc7a10 (solute carrier family 7 (cationic amino acid transporter, y+ system), member 10): reported as Asc-1; experiment (PMID 25080478)

Cell type: White fat cell, Adipose tissue
Cell Ontology: CL:0000448
Papers: ASC-1, PAT2, and P2RX5 are cell surface markers for white, beige, and brown adipocytes. Science translational medicine 2014 (PMID 25080478)
